Phenotype: prothoracic tibial apical bristle
Species: Drosophila melanogaster
Database: FlyBase phenotype annotations (phenotypic class, or the anatomical structure affected)
Description: Longer and thicker bristle in the anterior compartment, on the ventral distal region of the tibia, near the joint with the first tarsal segment.
Identifier: FBbt:00004282
Synonyms: T1 AB
Parent terms: is a microchaeta; is a prothoracic leg mechanosensory bristle; is a prothoracic tibial bristle

Genes whose perturbation gives this phenotype (3):
- Gug (Grunge): Gug<35> (somatic clone) PMID:11874908
- N (Notch): N<55e11> (heat sensitive) PMID:10357942; N<l1N-ts1> (heat sensitive) PMID:10357942
- wg (wingless): wg<l-12> (heat sensitive) PMID:12114628
